Golgi calcium ion homeostasis
Rattus norvegicus, Gene Ontology annotations

Any process involved in the maintenance of an internal steady state of calcium ions within the Golgi apparatus of a cell or between the Golgi and its surroundings.

Identifier: GO:0032468
Synonyms: calcium ion homeostasis in Golgi; Golgi calcium ion concentration regulation; regulation of calcium ion concentration in Golgi; regulation of Golgi calcium ion concentration
Parent terms: is a intracellular calcium ion homeostasis
Aspect: biological process
Evidence codes: IBA biological aspect of ancestor; ISO sequence orthology; ISS sequence or structural similarity

Genes annotated directly (2):
- Atp2c1 (ATPase secretory pathway Ca2+ transporting 1): involved in, ISS; ISO
- Tmem165 (transmembrane protein 165): involved in, IBA
